Moebius syndrome
Homo sapiens, Rat Genome Database disease ontology annotations

A facial nerve disease characterized by congenital, uni- or bilateral, non-progressive facial weakness and limited abduction of the eye(s).

Identifier: DOID:13501
Synonyms: congenital ophthalmoplegia and facial paresis; MBS; Mobius syndrome; Mobius syndromes; Moebius congenital oculofacial paralysis; Moebius sequence
Parent terms: is a autosomal dominant disease; is a facial nerve disease; is a syndrome; is a Infant, Newborn, Diseases; is a Multiple Abnormalities
Child terms with annotated genes: Carey-Fineman-Ziter syndrome (2)
Evidence codes: IAGP association of genotype and phenotype

Genes annotated directly (3):
- EBF3 (EBF transcription factor 3): IAGP from ClinVar PMID:25741868
- PLXND1 (plexin D1): IAGP from ClinVar PMID:25741868
- PTCH2 (patched 2): IAGP from ClinVar; IAGP from ClinVar PMID:28492532

Genes annotated directly: IAGP from ClinVar (10):
ADAMTS8, CDH11, CHN1, GARIN4, HECW2, HSPB7, INTS6L, MRPL28, PLCB2, ZNF787

Further genes annotated to more specific terms (2):
MYMK, MYMX
